# regulation of protein localization to nucleolus (GO:1904749)

Organism: Mus musculus
Source: miEAA, GO Annotations indirect mature

microRNAs (8):
mmu-miR-129-5p, mmu-miR-155-5p, mmu-miR-1892, mmu-miR-3100-5p, mmu-miR-340-5p, mmu-miR-450b-3p, mmu-miR-758-3p, mmu-miR-7b-5p
